Organism: Saccharomyces cerevisiae S288C
Source: Saccharomyces Genome Database phenotype annotations

Genes whose perturbation gives this phenotype (160):
- SAP190: null, systematic mutation set PMID:33690632
- RFC5: null, systematic mutation set PMID:33690632
- TAF14: null, systematic mutation set PMID:33690632
- VPS5: null, systematic mutation set PMID:33690632
- YGR190C: null, systematic mutation set PMID:33690632
- MES1: null, systematic mutation set PMID:33690632
- PCM1: null, systematic mutation set PMID:33690632
- MRP4: null, systematic mutation set PMID:33690632
- VRP1: null, systematic mutation set PMID:33690632
- CSE4: null, systematic mutation set PMID:33690632
- PAN1: null, systematic mutation set PMID:33690632
- VPS34: null, systematic mutation set PMID:33690632
- MIM1: null, systematic mutation set PMID:33690632
- TFG1: null, systematic mutation set PMID:33690632
- SEC21: null, systematic mutation set PMID:33690632
- SGD1: null, systematic mutation set PMID:33690632
- RPC11: null, systematic mutation set PMID:33690632
- NPA3: null, systematic mutation set PMID:33690632
- PHO85: null, systematic mutation set PMID:33690632
- FAF1: null, systematic mutation set PMID:33690632
- PRP42: null, systematic mutation set PMID:33690632
- SSL1: null, systematic mutation set PMID:33690632
- CIK1: null, systematic mutation set PMID:33690632
- SAS10: null, systematic mutation set PMID:33690632
- ARO7: null, systematic mutation set PMID:33690632
- SEC31: null, systematic mutation set PMID:33690632
- PRP4: null, systematic mutation set PMID:33690632
- ALG13: null, systematic mutation set PMID:33690632
- VPS20: null, systematic mutation set PMID:33690632
- RRD1 (peptidylprolyl isomerase RRD1): null, systematic mutation set PMID:33690632
- SPT14: null, systematic mutation set PMID:33690632
- END3: null, systematic mutation set PMID:33690632
- YRA1 (RNA-binding protein YRA1): null, systematic mutation set PMID:33690632
- YGL069C: null, systematic mutation set PMID:33690632
- RPT5: null, systematic mutation set PMID:33690632
- CSL4: null, systematic mutation set PMID:33690632
- MON2: null, systematic mutation set PMID:33690632
- MCM2: null, systematic mutation set PMID:33690632
- PER1 (Per1p): null, systematic mutation set PMID:33690632
- PRP2: null, systematic mutation set PMID:33690632
- ERG12: null, systematic mutation set PMID:33690632
- ERG2: null, systematic mutation set PMID:33690632
- CDS1: null, systematic mutation set PMID:33690632
- ERG4: null, systematic mutation set PMID:33690632
- ARP4: null, systematic mutation set PMID:33690632
- CDC8: null, systematic mutation set PMID:33690632
- MAS1: null, systematic mutation set PMID:33690632
- POB3: null, systematic mutation set PMID:33690632
- TUP1 (chromatin-silencing transcriptional regulator TUP1): null, systematic mutation set PMID:33690632
- TBF1: null, systematic mutation set PMID:33690632
- GPH1: null, systematic mutation set PMID:33690632
- RNR4: null, systematic mutation set PMID:33690632
- YFH1: null, systematic mutation set PMID:33690632
- KRS1: null, systematic mutation set PMID:33690632
- RPR2: null, systematic mutation set PMID:33690632
- ELO3: null, systematic mutation set PMID:33690632
- SNM1: null, systematic mutation set PMID:33690632
- ERG20: null, systematic mutation set PMID:33690632
- ERG24: null, systematic mutation set PMID:33690632
- MED7: null, systematic mutation set PMID:33690632
- PHA2: null, systematic mutation set PMID:33690632
- CDC20: null, systematic mutation set PMID:33690632
- ELO2: null, systematic mutation set PMID:33690632
- PFK2: null, systematic mutation set PMID:33690632
- TSC13: null, systematic mutation set PMID:33690632
- PSF3: null, systematic mutation set PMID:33690632
- PDR12: null, systematic mutation set PMID:33690632
- RPP1: null, systematic mutation set PMID:33690632
- PFK1: null, systematic mutation set PMID:33690632
- DUT1: null, systematic mutation set PMID:33690632
- SIN4: null, systematic mutation set PMID:33690632
- LEM3: null, systematic mutation set PMID:33690632
- SLM4: null, classical genetics PMID:33690632; null, systematic mutation set PMID:33690632
- MEX67: null, systematic mutation set PMID:33690632
- CDC28: null, systematic mutation set PMID:33690632
- GTR2: null, classical genetics PMID:33690632; null, systematic mutation set PMID:33690632
- VPS17: null, systematic mutation set PMID:33690632
- PEP3: null, systematic mutation set PMID:33690632
- DOP1: null, systematic mutation set PMID:33690632
- KAR2: null, systematic mutation set PMID:33690632
- PTC1: null, systematic mutation set PMID:33690632
- IRR1 (cohesin subunit IRR1): null, systematic mutation set PMID:33690632
- VAM10: null, systematic mutation set PMID:33690632
- UTP5: null, systematic mutation set PMID:33690632
- ZPR1: null, systematic mutation set PMID:33690632
- YKL118W: null, systematic mutation set PMID:33690632
- GLO3: null, systematic mutation set PMID:33690632
- DBF2: null, systematic mutation set PMID:33690632
- GLN4: null, systematic mutation set PMID:33690632
- SAC1: null, systematic mutation set PMID:33690632
- FPK1: null, systematic mutation set PMID:33690632
- BUD25: null, systematic mutation set PMID:33690632
- VPS3: null, systematic mutation set PMID:33690632
- RIB5: null, systematic mutation set PMID:33690632
- SSQ1: null, systematic mutation set PMID:33690632
- HOM2: null, systematic mutation set PMID:33690632
- MEH1: null, classical genetics PMID:33690632; null, systematic mutation set PMID:33690632
- CDC40: null, systematic mutation set PMID:33690632
- CDC1: null, systematic mutation set PMID:33690632
- SEC26: null, systematic mutation set PMID:33690632
- PRP39: null, systematic mutation set PMID:33690632
- TOR1: null, classical genetics PMID:33690632; null, systematic mutation set PMID:33690632
- TCO89 (Tco89p): null, classical genetics PMID:33690632
- VPS16 (tethering complex subunit VPS16): null, systematic mutation set PMID:33690632
- MCD1: null, systematic mutation set PMID:33690632
- TAD2: null, systematic mutation set PMID:33690632
- GCS1 (GTPase-activating protein GCS1): null, systematic mutation set PMID:33690632
- YAP1: null, classical genetics PMID:33690632
- GTR1 (Rag GTPase GTR1): null, classical genetics PMID:33690632; null, systematic mutation set PMID:33690632
- DRS2: null, systematic mutation set PMID:33690632
- GCD2: null, systematic mutation set PMID:33690632
- VPS33: null, systematic mutation set PMID:33690632
- ERG3: null, systematic mutation set PMID:33690632
- YRB1: null, systematic mutation set PMID:33690632
- SNF8: null, systematic mutation set PMID:33690632
- CBF5: null, systematic mutation set PMID:33690632
- SLG1: null, systematic mutation set PMID:33690632
- PNO1: null, systematic mutation set PMID:33690632
- PRP22: null, systematic mutation set PMID:33690632
- GRC3: null, systematic mutation set PMID:33690632
- SIS1: null, systematic mutation set PMID:33690632
- CHS1: null, systematic mutation set PMID:33690632
- EGO2: null, classical genetics PMID:33690632; null, systematic mutation set PMID:33690632
- RPL32 (60S ribosomal protein eL32 RPL32): null, systematic mutation set PMID:33690632
- ERG13 (hydroxymethylglutaryl-CoA synthase): null, systematic mutation set PMID:33690632
- PSA1: null, systematic mutation set PMID:33690632
- FBA1: null, systematic mutation set PMID:33690632
- PRP21: null, systematic mutation set PMID:33690632
- TRK1: null, systematic mutation set PMID:33690632
- TSC3: null, systematic mutation set PMID:33690632
- YNL296W: null, systematic mutation set PMID:33690632
- YJL195C: null, systematic mutation set PMID:33690632
- SLA1: null, systematic mutation set PMID:33690632
- UBA2: null, systematic mutation set PMID:33690632
- POP6: null, systematic mutation set PMID:33690632
- FLR1 (Flr1p): null, classical genetics PMID:33690632
- ACB1: null, systematic mutation set PMID:33690632
- TPO1: null, classical genetics PMID:19440702
- GCD14: null, systematic mutation set PMID:33690632
- SEN1: null, systematic mutation set PMID:33690632
- BRL1: null, systematic mutation set PMID:33690632
- ERG6: null, systematic mutation set PMID:33690632
- VTI1: null, systematic mutation set PMID:33690632
- ORC1: null, systematic mutation set PMID:33690632
- ULP2: null, systematic mutation set PMID:33690632
- KEI1 (Kei1p): null, systematic mutation set PMID:33690632
- VPS25: null, systematic mutation set PMID:33690632
- SPT7: null, systematic mutation set PMID:33690632
- RRN11 (Rrn11p): null, systematic mutation set PMID:33690632
- CKS1: null, systematic mutation set PMID:33690632
- GCD10: null, systematic mutation set PMID:33690632
- MSL5: null, systematic mutation set PMID:33690632
- REG1: null, systematic mutation set PMID:33690632
- IQG1: null, systematic mutation set PMID:33690632
- WAR1: null, systematic mutation set PMID:33690632
- SAC6: null, systematic mutation set PMID:33690632
- CDC27: null, systematic mutation set PMID:33690632
- SEC6: null, systematic mutation set PMID:33690632
- YGL074C: null, systematic mutation set PMID:33690632
- ORC3: null, systematic mutation set PMID:33690632

Phenotype: resistance to chemicals: decreased (indole-3-acetic acid)
Parent terms: is a resistance to chemicals: decreased
